# 3T3-L1_cell

Organism: Homo sapiens
Source: Enrichr library Jensen TISSUES
Set type: genes or proteins expressed in a tissue or cell type
Resource: http://tissues.jensenlab.org/

Genes (88):
ABHD5, ACSL1, ADD1, ADIG, ADIPOQ, AKT1, AKT2, ATIC, C1QTNF3, C5AR2, CAV1, CBL, CCL2, CEBPA, CEBPB, CEBPD, CFD, CIDEC, CREB1, CTNNB1, DDIT3, DGAT1, DLK1, EGF, FABP4,
FASN, FGF21, FOXO1, GOT2, HSD11B1, IGF1, IL6, INS, IRS1, IRS2, KLF15, LEP, LIPE, LNPEP, LPIN1, LPL, LRRC8C, LYRM1, MAPK3, MAPK8, MIXL1, MTOR, MYC, NAMPT, NOC3L,
PDE3B, PID1, PIKFYVE, PLIN1, PNPLA2, PPARA, PPARG, PPARGC1A, PTPN1, RAB4A, RARRES2, RETN, RPS6KB1, SCD, SERPINE1, SHC1, SIRT1, SLC27A1, SLC27A6, SLC2A1, SLC2A4, SNAP23, SOCS3, SORBS1, SRC,
SREBF1, STAT3, STK11, STX4, STXBP3, TBC1D4, TNF, UCP1, UCP2, VAMP2, VAMP3, WARS1, WNT10B
